CSK (C-terminal Src kinase)
Homo sapiens, PTMsigDB

Category: kinase substrate sites curated by PhosphoSitePlus

Substrates and sites (6):
- FYN (FYN proto-oncogene, Src family tyrosine kinase): Y531
- SRC (SRC proto-oncogene, non-receptor tyrosine kinase): Y530; Y419
- YES1 (YES proto-oncogene 1, Src family tyrosine kinase): Y537
- PTPRC (protein tyrosine phosphatase receptor type C): Y1216
- HCK (HCK proto-oncogene, Src family tyrosine kinase): Y411
- LCK (LCK proto-oncogene, Src family tyrosine kinase): Y505
